Organism: Homo sapiens
Source: Harmonizome dataset HMDB Metabolites of Enzymes
Set type: metabolite
Association: protein-metabolite associations by manual literature curation
Measurement: association by literature curation

Genes (120):
- AGK (acylglycerol kinase)
- AKAP13 (A-kinase anchoring protein 13)
- ARAF (A-Raf proto-oncogene, serine/threonine kinase)
- ARHGAP29 (Rho GTPase activating protein 29)
- ARHGAP45 (Rho GTPase activating protein 45)
- ARHGEF2 (Rho/Rac guanine nucleotide exchange factor 2)
- ARHGEF28 (Rho guanine nucleotide exchange factor 28)
- AWAT1 (acyl-CoA wax alcohol acyltransferase 1)
- AWAT2 (acyl-CoA wax alcohol acyltransferase 2)
- BRAF (B-Raf proto-oncogene, serine/threonine kinase)
- CDC42BPA (CDC42 binding protein kinase alpha)
- CDC42BPB (CDC42 binding protein kinase beta)
- CDC42BPG (CDC42 binding protein kinase gamma)
- CDIPT (CDP-diacylglycerol--inositol 3-phosphatidyltransferase)
- CDS1 (CDP-diacylglycerol synthase 1)
- CDS2 (CDP-diacylglycerol synthase 2)
- CEL (carboxyl ester lipase)
- CHN1 (chimerin 1)
- CHN2 (chimerin 2)
- CHPT1 (choline phosphotransferase 1)
- CIT (citron rho-interacting serine/threonine kinase)
- DAGLA (diacylglycerol lipase alpha)
- DAGLB (diacylglycerol lipase beta)
- DEF8 (differentially expressed in FDCP 8 homolog)
- DGAT1 (diacylglycerol O-acyltransferase 1)
- DGAT2 (diacylglycerol O-acyltransferase 2)
- DGAT2L6 (diacylglycerol O-acyltransferase 2 like 6)
- DGKA (diacylglycerol kinase alpha)
- DGKB (diacylglycerol kinase beta)
- DGKD (diacylglycerol kinase delta)
- DGKE (diacylglycerol kinase epsilon)
- DGKG (diacylglycerol kinase gamma)
- DGKH (diacylglycerol kinase eta)
- DGKI (diacylglycerol kinase iota)
- DGKK (diacylglycerol kinase kappa)
- DGKQ (diacylglycerol kinase theta)
- DGKZ (diacylglycerol kinase zeta)
- GAL3ST1 (galactose-3-O-sulfotransferase 1)
- GMIP (GEM interacting protein)
- KSR1 (kinase suppressor of ras 1)
- KSR2 (kinase suppressor of ras 2)
- LIPC (lipase C, hepatic type)
- LIPE (lipase E, hormone sensitive type)
- LIPF (lipase F, gastric type)
- LIPG (lipase G, endothelial type)
- LPL (lipoprotein lipase)
- MOGAT1 (monoacylglycerol O-acyltransferase 1)
- MOGAT2 (monoacylglycerol O-acyltransferase 2)
- MOGAT3 (monoacylglycerol O-acyltransferase 3)
- MYO9A (myosin IXA)
- MYO9B (myosin IXB)
- PCYT1A (phosphate cytidylyltransferase 1A, choline)
- PDZD8 (PDZ domain containing 8)
- PGS1 (phosphatidylglycerophosphate synthase 1)
- PITPNM1 (phosphatidylinositol transfer protein membrane associated 1)
- PLCB1 (phospholipase C beta 1)
- PLCB2 (phospholipase C beta 2)
- PLCB3 (phospholipase C beta 3)
- PLCB4 (phospholipase C beta 4)
- PLCD1 (phospholipase C delta 1)
- PLCD3 (phospholipase C delta 3)
- PLCD4 (phospholipase C delta 4)
- PLCE1 (phospholipase C epsilon 1)
- PLCG1 (phospholipase C gamma 1)
- PLCG2 (phospholipase C gamma 2)
- PLCH1 (phospholipase C eta 1)
- PLCH2 (phospholipase C eta 2)
- PLCZ1 (phospholipase C zeta 1)
- PLEKHM1 (pleckstrin homology and RUN domain containing M1)
- PLEKHM1P1 (pleckstrin homology and RUN domain containing M1 pseudogene 1)
- PLEKHM3 (pleckstrin homology domain containing M3)
- PLPP1 (phospholipid phosphatase 1)
- PLPP2 (phospholipid phosphatase 2)
- PLPP3 (phospholipid phosphatase 3)
- PNLIP (pancreatic lipase)
- PNLIPRP1 (pancreatic lipase related protein 1)
- PNLIPRP2 (pancreatic lipase related protein 2 (gene/pseudogene))
- PNLIPRP3 (pancreatic lipase related protein 3)
- PNPLA2 (patatin like domain 2, triacylglycerol lipase)
- PNPLA3 (patatin like domain 3, 1-acylglycerol-3-phosphate O-acyltransferase)
- PNPLA4 (patatin like domain 4, phospholipase and triacylglycerol lipase)
- PRKCA (protein kinase C alpha)
- PRKCB (protein kinase C beta)
- PRKCD (protein kinase C delta)
- PRKCE (protein kinase C epsilon)
- PRKCG (protein kinase C gamma)
- PRKCH (protein kinase C eta)
- PRKCI (protein kinase C iota)
- PRKCQ (protein kinase C theta)
- PRKCZ (protein kinase C zeta)
- PRKD1 (protein kinase D1)
- PRKD2 (protein kinase D2)
- PRKD3 (protein kinase D3)
- RACGAP1 (Rac GTPase activating protein 1)
- RAF1 (Raf-1 proto-oncogene, serine/threonine kinase)
- RAPGEF2 (Rap guanine nucleotide exchange factor 2)
- RASGRP1 (RAS guanyl releasing protein 1)
- RASGRP2 (RAS guanyl releasing protein 2)
- RASGRP3 (RAS guanyl releasing protein 3)
- RASGRP4 (RAS guanyl releasing protein 4)
- RASSF1 (Ras association domain family member 1)
- RASSF5 (Ras association domain family member 5)
- ROCK1 (Rho associated coiled-coil containing protein kinase 1)
- ROCK2 (Rho associated coiled-coil containing protein kinase 2)
- SGMS1 (sphingomyelin synthase 1)
- SGMS2 (sphingomyelin synthase 2)
- SNTG1 (syntrophin gamma 1)
- STAC (SH3 and cysteine rich domain)
- STAC2 (SH3 and cysteine rich domain 2)
- STAC3 (SH3 and cysteine rich domain 3)
- TNS2 (tensin 2)
- TRPC3 (transient receptor potential cation channel subfamily C member 3)
- TRPC6 (transient receptor potential cation channel subfamily C member 6)
- TRPC7 (transient receptor potential cation channel subfamily C member 7)
- UNC13A (unc-13 homolog A)
- UNC13B (unc-13 homolog B)
- UNC13C (unc-13 homolog C)
- VAV1 (vav guanine nucleotide exchange factor 1)
- VAV2 (vav guanine nucleotide exchange factor 2)
- VAV3 (vav guanine nucleotide exchange factor 3)

Gene set: DG(18:3(9Z,12Z,15Z)/22:1(13Z)/0:0)
Link: http://www.hmdb.ca/metabolites/HMDB07319
